Organism: Mus musculus (genes given as human orthologs)
Source: Harmonizome dataset MPO Gene-Phenotype Associations
Set type: phenotype
Association: gene-phenotype associations from phenotyping studies of knockout mice
Measurement: association by various assays depending on phenotype

Genes (8):
- B2M (beta-2-microglobulin)
- CYTIP (cytohesin 1 interacting protein)
- LGALS3 (galectin 3)
- PSMB10 (proteasome 20S subunit beta 10)
- PSMB9 (proteasome 20S subunit beta 9)
- SERPINB9 (serpin family B member 9)
- SLC39A3 (solute carrier family 39 member 3)
- TBX21 (T-box transcription factor 21)

Gene list: abnormal cd8-positive, alpha-beta cytotoxic t cell morphology
any structural anomaly of a CD8-positive, alpha-beta T cell capable of killing target cells in an antigen specific manner (Mammalian Phenotype Ontology, MP_0002436)
Link: http://www.informatics.jax.org/searches/Phat.cgi?id=MP:0002436
